Organism: Rattus norvegicus
Source: DrugCentral

Targets (4):
- Adra1a (adrenoceptor alpha 1A): pKi 9.09; gpcr
- Adra1b (adrenoceptor alpha 1B): pKi 8.72; gpcr
- Adra1d (adrenoceptor alpha 1D): pKi 9; gpcr
- Adra2b (adrenoceptor alpha 2B): pKi 8.11; gpcr

Compound: terazosin
